PMC9314667-Table 1.xlsx-Regulons-MYBL2 MYBL2
Homo sapiens, Enrichr library Rummagene transcription factors

Study: PMC9314667
Set type: gene sets mined from supplementary tables of open-access papers
Resource: https://rummagene.com/

Genes (652):
ZFP91, CERK, EBAG9, TUBGCP4, HTATSF1, DSN1, FAM20B, SACS, PPP2R5E, SKA2, KIF14, MBOAT7, LMNB1, SF3A2, TIPRL, RAD21, COPS3, SRSF1, ID4, ZC3H3, KIF3B, AP1M1, CEP57L1, RBMS1, FAM171A1,
FMR1, CPNE7, SRSF4, POM121B, GAS2L3, GPD2, SETX, BCOR, VRK1, ZBTB44, AGAP1, PTP4A1, SAXO6, ZWILCH, STIL, E2F8, KNL1, CALB2, PLEKHO1, H4C4, NUP85, CIT, LIN9, CCDC150, MIGA1,
CHST10, STAG2, FNBP1, UBE3A, PDLIM7, CLK2, BIRC2, CDKN3, AHCTF1, OXR1, MFN2, USP41P, EIF2AK2, DBF4, PPP1R12B, ACIN1, H4C11, RBM15, ZNF184, PHIP, NUP62, RIPOR1, SOS1, ZNF672, WDR53,
NCOA5, H4C1, PYCR1, NUF2, HNRNPA0, ARHGAP33, KIF4A, FKBP5, CASP7, DGKH, CNNM3, AGGF1, DYNC2I2, DENR, H4C12, POM121, NXT1, SPECC1L, PSIP1, IKZF5, USP1, ZNF574, SMC2, FRYL, RAD54B,
H2AX, DMWD, INSIG1, ARL4A, TMEM123, MTHFD1, ADNP, MAP7D2, RALY, ZRANB1, MCM10, DMD, ASTN2, CEBPG, ATP1B3, DHFR2, XRCC2, SPG7, ING2, KIF5B, CTNNAL1, RETREG2, UBAC1, NSD3, SAMD4B,
COX5A, CBX5, MMD, HJURP, PHC2, SLC1A5, STAU2, BRCA1, RBM17, ARHGEF10, UBE2S, ADIPOR2, PTGFRN, H1-1, DPYSL2, CNOT6, RBSN, STK39, ASXL1, SMAP1, H4C3, ZCCHC3, CREB1, FAF1, CBL,
VEZF1, H2AZ2, PDS5B, MXD3, RBBP8, HMGN1, DDR2, TMPO, DGCR8, RFX2, ASH2L, ENC1, SYCP2, HOOK3, ANP32B, ZNF768, BAZ1B, POGLUT2, POLA2, THAP1, HADH, QSER1, RUMY1, AKAP13, UBASH3B,
BRPF3, NCAPG, CRKL, FBXW2, CEP43, HMGN2, EMD, FANCI, RNF220, PDE8A, KCTD20, LCOR, FEZ1, RMI1, BRD7, DENND5A, PHF7, KHDRBS3, LYAR, TMEM170A, PLCB3, E2F1, UBR4, KLHL23, SLC25A1,
HRAS, CDC20, PATL1, RERE, ANAPC10, GPSM2, GOLM1, SLC26A4, SF1, GCLM, NRIP1, ZFYVE28, MTF2, CENPM, LIMS1, PHF6, TPD52, HNRNPH1, H2AZ1, MZT2B, ARL13B, LRRC20, ARPC5L, H4C5, H2AC12,
TCF3, CCDC77, GSK3A, GON7, HMGA1, CNTLN, RUMY4, ARRB2, HIP1, H4C15, ING3, GCHFR, DDX23, EMSY, SIPA1L2, PILRB, MAD2L1, SANBR, KMT5A, LAPTM4B, PARP1, DYM, CEP350, ATP23, WDFY2,
SLC27A4, EGFL7, DDX19B, YWHAH, THAP12, PTK2, CDV3, H4C2, ZDHHC14, SCML2, MNS1, TRAM1, SYNE2, METTL4, KPNA4, NGF, FBXO11, KPNA2, ELOVL5, CPAP, DNAJC21, WBP11, SF3B3, NUCB2, TTK,
LIG1, SUGP2, H4C14, KIF21A, PHTF2, KCTD15, EZH2, FUS, FANCL, CCDC82, KBTBD2, POU2F1, CDK1, SRSF9, HDGFL3, STK25, POC1A, ATAD5, TRIM28, EIF4EBP1, CHID1, MYBL1, NEDD1, R3HDM1, CHAF1A,
TRAF2, OPA3, GOLGA7, MACROH2A1, SEPHS1, DHFR, GLI3, KIF11, PKN2, FBXO5, TRIM24, XPO6, CEP250, H4C8, PAK4, DPYSL5, PKN1, TRAF3, CAND1, CEP63, BMP2K, ILF3, SRBD1, H4C13, CENPP,
PDS5A, LETM2, REL, CREBL2, CEBPB, SMYD2, CCNY, TTPAL, RNF168, ADNP2, POLE3, SNX11, MICAL3, TLE1, KPNB1, TOP3A, BUB1, ALKBH3, CDK10, PTDSS1, UNK, SSX2IP, ROCK1, CDH2, OXSR1,
DNMT1, RAB9B, EMP2, ZW10, WDR5, RCOR1, AIDA, UBE2I, PTP4A2, CENPF, MEPCE, SAC3D1, SMC4, PHF19, IMPDH1, DVL2, FGFR1OP2, RUSC1, HNRNPD, AKT1, BUB1B, MAZ, WWC1, SRRM2, CEP57,
ANAPC7, HAUS3, GTPBP1, CTCF, TMX4, UBR7, HMGB1, SLBP, RNPS1, MRTFB, NCAPD2, DLST, KNTC1, PTBP1, MKI67, DEK, H2AC7, CRY1, RFWD3, CAPRIN1, H4C6, ELF2, ATP5F1D, VCP, WNK1,
POT1, LPIN2, SOAT1, DIAPH1, SNX16, WDR82, RSRC1, PLK4, TJP2, DHCR24, SENP1, CKAP2, PEG10, GGCT, ABR, DICER1, ILDR2, ETV5, ADCY3, WEE1, LHFPL6, HYOU1, LRRC28, PTGR3, RAB35,
USP46, METTL26, RACGAP1, NAA50, PKNOX1, ABI2, ECT2, BTBD3, SRSF2, KIF4B, SLC20A2, ARHGAP11A, ARL6IP6, NFATC3, S100PBP, RRM1, CLOCK, PRR14, MFHAS1, CDCA7L, PLEKHJ1, MCUB, TPX2, PHTF1, EFHD1,
RPS6KA1, FLCN, TRIM37, ASF1B, RAPGEF2, DGKD, ARID5A, HELLS, RALYL, ZBED4, CBLL1, MED30, IER5, HP1BP3, STRBP, FGD1, MTMR2, SETD1B, HAUS6, SYDE1, STAMBPL1, STT3A, MAP1S, SMAD9, YEATS4,
LYRM1, CLCC1, XPO1, HMGXB3, LSM6, DNAJB1, UBE2C, RUMY2, RRM2, TSEN34, PBRM1, TOP2A, MUS81, SLC19A1, HDAC9, NUSAP1, UCP2, ASRGL1, DHX9, SFMBT1, CNTROB, TBC1D1, STMN1, DAZAP1, NUP188,
PAFAH1B2, KLHL8, FIGNL1, TUBGCP3, YTHDC1, ATAD2, SLC7A5, CEP295, REPS1, GTF3C4, CENPL, ZGRF1, ALAS1, BRD2, P3H2, CALM3, PCIF1, HMGB2, RANBP9, ATP2C1, UACA, OXCT1, CREBZF, FOXP4, SDC1,
NR4A3, NUP205, MND1, GJC1, CISD2, SSH2, DERA, PRPS2, VAPB, HYLS1, IRF2BP1, PKMYT1, UBN1, PTPA, SPATS2L, LIN54, PBK, PCBP2, CDC7, RFC1, HMGB3, CDR2, PIGV, ASPM, KATNB1,
KEAP1, APOLD1, CEP135, SPC25, NETO2, FBXO43, SUV39H2, CDCA2, TIMM9, SLC35A4, CHAC2, PRPF19, USP18, DTL, IFT22, FTSJ1, DUT, CENPK, SIAH1, ANP32E, RBBP6, TTLL7, DZIP1L, CBLL2, VANGL1,
POM121C, PHKA2, H4C9, ERI2, SLC37A4, GTSE1, MLF1, H4C16, HNRNPUL1, NUP50, NSD1, ENAH, MAPKAP1, SUV39H1, SLC7A1, MBD2, E2F3, SGO2, CYB5A, TNPO1, MTRFR, ATXN7, MAPK9, SPATS2, SPEN,
SEH1L, TRAF7, PCNT, CTBP2, POGZ, SFXN5, TMTC4, RAD54L2, PCNA, DENND5B, PPCDC, BANP, MZT2A, CCND3, SSBP4, BARD1, EPB41L3, WDR62, ELAVL1, TYMS, ATXN2L, SCARA3, TRIR, CHSY1, MAP7D3,
RELT, PCM1, TSHZ1, PSRC1, BRD3, CDKN2D, QKI, COP1, NEURL1B, RUMY3, SRSF10, KLHL29, PURA, DGKZ, RASSF1, CBFB, ID1, NFX1, SKA1, RHEB, NCAPD3, RALBP1, CWF19L1, GKAP1, ATP13A3,
ING1, FIGN
